LITHIUM
Homo sapiens, DGIdb

Targets (42):
- FAM178B (family with sequence similarity 178 member B): PharmGKB
- HTR2A (5-hydroxytryptamine receptor 2A): NCI
- FAM177A1 (family with sequence similarity 177 member A1): PharmGKB
- MYO1H (myosin IH): PharmGKB
- FKBP5 (FKBP prolyl isomerase 5): PharmGKB
- CREB1 (cAMP responsive element binding protein 1): PharmGKB
- GFAP (glial fibrillary acidic protein): NCI
- MPO (myeloperoxidase): NCI
- EPHX2 (epoxide hydrolase 2): PharmGKB
- ABCB1 (ATP binding cassette subfamily B member 1): PharmGKB
- ADCY2 (adenylate cyclase 2): PharmGKB
- OR52J3 (olfactory receptor family 52 subfamily J member 3): PharmGKB
- SCN5A (sodium voltage-gated channel alpha subunit 5): PharmGKB
- NTRK2 (neurotrophic receptor tyrosine kinase 2): NCI
- TNFRSF1B (TNF receptor superfamily member 1B): NCI
- CRY1 (cryptochrome circadian regulator 1): PharmGKB
- RABEP1 (rabaptin, RAB GTPase binding effector protein 1): PharmGKB
- LMO2 (LIM domain only 2): NCI
- HSPA4 (heat shock protein family A (Hsp70) member 4): NCI
- MYC (MYC proto-oncogene, bHLH transcription factor): NCI
- GNRH1 (gonadotropin releasing hormone 1): NCI
- ASIC2 (acid sensing ion channel subunit 2): PharmGKB
- DRD2 (dopamine receptor D2): NCI
- BDNF (brain derived neurotrophic factor): NCI
- HTR1B (5-hydroxytryptamine receptor 1B): PharmGKB
- GRAMD1B (GRAM domain containing 1B): PharmGKB
- CACNG2 (calcium voltage-gated channel auxiliary subunit gamma 2): PharmGKB
- CAMK2G (calcium/calmodulin dependent protein kinase II gamma): NCI
- OR52E2 (olfactory receptor family 52 subfamily E member 2): PharmGKB
- BCR (BCR activator of RhoGEF and GTPase): PharmGKB
- SST (somatostatin): NCI
- IL1B (interleukin 1 beta): NCI
- NFE2L2 (NFE2 like bZIP transcription factor 2): NCI
- SH2B1 (SH2B adaptor protein 1): PharmGKB
- INPP1 (inositol polyphosphate-1-phosphatase): NCI
- TPH1 (tryptophan hydroxylase 1): PharmGKB
- FAS (Fas cell surface death receptor): NCI
- ADCY1 (adenylate cyclase 1): PharmGKB
- MAPK14 (mitogen-activated protein kinase 14): NCI
- OR52J2P (olfactory receptor family 52 subfamily J member 2 pseudogene): PharmGKB
- NTS (neurotensin): NCI
- GADL1 (GAD like acidic amino acid decarboxylase 1): PharmGKB
